Relations of Homo sapiens SHMT1 in MSigDB transcription factor motif sets, through Pathway Commons

SHMT1 has its expression controlled by ARNT; E2F1; HNF4A; MAX [PMID 12138190]; MYB; MYC [PMID 12138190]; SP1.